# megakaryocyte development

Organism: Homo sapiens
Source: miEAA, miRPathDB GO Biological process mature

microRNAs (10):
hsa-miR-101-3p, hsa-miR-200c-3p, hsa-miR-328-5p, hsa-miR-4447, hsa-miR-4472, hsa-miR-6795-5p, hsa-miR-6885-5p, hsa-miR-6887-5p, hsa-miR-7109-5p, hsa-miR-9-5p
